Organism: Xenopus laevis
Source: Gene Ontology annotations
Aspect: biological process
Evidence codes: IMP mutant phenotype

Genes annotated directly (1):
- pgat.L (Primordial germ cell-associated transcript protein L homeolog): acts upstream of or within, IMP PMID:16216237

Further genes annotated to more specific terms (2):
pld6.S, tdrd5.L

GO term: germ plasm assembly
The aggregation, arrangement and bonding together of a set of components to form the germ plasm, the differentiated cytoplasm associated with an oocyte, egg or early embryo that will be inherited by the cells that will give rise to the germ line.
Identifier: GO:0007315
Parent terms: is a cytoplasm organization; is a cellular component assembly; part of oocyte anterior/posterior axis specification
Child terms with annotated genes: P granule organization (2)
